Organism: Mus musculus
Source: miEAA, miRWalk GO mature

microRNAs (6):
mmu-miR-7b-5p, mmu-miR-26a-5p, mmu-miR-125b-5p, mmu-miR-124-3p, mmu-miR-466h-5p, mmu-miR-136-5p

microRNA set: GO0045647 negative regulation of erythrocyte differentiation
